Organism: Homo sapiens
Source: TransmiR v3, literature

Activated microRNAs (3):
- hsa-mir-25: PMID 27797825
- hsa-mir-93: PMID 27797825
- hsa-mir-106b: PMID 27797825

Transcription factor: WWTR1 (WW domain containing transcription regulator 1)
